GO term: phosphatidylinositol 3-kinase complex, class IA
Species: Mus musculus
Database: Gene Ontology annotations
Description: A class I phosphatidylinositol 3-kinase complex that possesses 1-phosphatidylinositol-4-phosphate 3-kinase activity; comprises a catalytic class IA phosphoinositide 3-kinase (PI3K) subunit and an associated SH2 domain-containing regulatory subunit that is a member of a family of related proteins often called p85 proteins. Through the interaction with the SH2-containing adaptor subunits, Class IA PI3K catalytic subunits are linked to tyrosine kinase signaling pathways.
Identifier: GO:0005943
Synonyms: 1-phosphatidylinositol-4-phosphate 3-kinase, class IA complex; 1-phosphatidylinositol-4-phosphate kinase, class IA complex; class IA PI3K complex; phosphoinositide 3-kinase complex, class IA
Parent terms: is a phosphatidylinositol 3-kinase complex, class I
Aspect: cellular component
Evidence codes: IBA biological aspect of ancestor; IEA electronic annotation; ISO sequence orthology; ISS sequence or structural similarity

Genes annotated directly (9):
- Pik3cb (phosphatidylinositol-4,5-bisphosphate 3-kinase catalytic subunit beta): part of, IEA; ISO
- Pik3r2 (phosphoinositide-3-kinase regulatory subunit 2): part of, IBA; IEA; ISO
- Pik3r5 (phosphoinositide-3-kinase regulatory subunit 5): part of, ISO
- Pik3r1 (phosphoinositide-3-kinase regulatory subunit 1): part of, ISS; IBA; IEA; ISO
- Pik3cd (phosphatidylinositol-4,5-bisphosphate 3-kinase catalytic subunit delta): part of, ISO
- Pik3r6 (phosphoinositide-3-kinase regulatory subunit 6): part of, ISO
- Pik3r3 (phosphoinositide-3-kinase regulatory subunit 3): part of, IBA
- Pik3ca (phosphatidylinositol-4,5-bisphosphate 3-kinase catalytic subunit alpha): part of, IBA; IEA; ISO
- Pik3cg (phosphatidylinositol-4,5-bisphosphate 3-kinase catalytic subunit gamma): part of, IBA; ISO
